Organism: Candida albicans SC5314
Source: Gene Ontology annotations
Aspect: biological process
Evidence codes: IBA biological aspect of ancestor

Genes annotated directly (1):
- CAALFM_C501200WA (ADP-ribose 1''-phosphate phosphatase): involved in, IBA

Further genes annotated to more specific terms (10):
- CAALFM_C502820CA (methylthioribulose 1-phosphate dehydratase)
- ADO1 (adenosine kinase)
- CAALFM_C307490WA (phosphoribomutase)
- CAALFM_C201860CA (putative acireductone synthase)
- CAALFM_C207430CA (trifunctional uridine nucleosidase/nicotinamide riboside hydrolase/nicotinic acid riboside hydrolase)
- ISN1 (IMP 5'-nucleotidase)
- CAALFM_C201160WA (S-methyl-5-thioribose-1-phosphate isomerase)
- PNP1 (purine-nucleoside phosphorylase)
- MEU1 (S-methyl-5-thioadenosine phosphorylase)
- SAH1 (adenosylhomocysteinase)

GO term: purine nucleoside metabolic process
The chemical reactions and pathways involving one of a family of organic molecules consisting of a purine base covalently bonded to a sugar ribose (a ribonucleoside) or deoxyribose (a deoxyribonucleoside).
Identifier: GO:0042278
Synonyms: purine nucleoside metabolism
Parent terms: is a nucleoside metabolic process; is a purine-containing compound metabolic process
Child terms with annotated genes: purine nucleoside catabolic process (2); purine nucleoside biosynthetic process (3); purine deoxyribonucleoside metabolic process (1); purine ribonucleoside metabolic process (9)
